Organism: Homo sapiens
Source: DisGeNET, curated associations
Class: Disease or Syndrome

Associated genes (11):
- AK1 (adenylate kinase 1): score 0.30; CTD; 1 papers
- CCND1 (cyclin D1): score 0.30; CTD; 2 papers
- CTNNB1 (catenin beta 1): score 0.30; CTD; 1 papers
- EIF4E (eukaryotic translation initiation factor 4E): score 0.30; CTD; 1 papers
- EIF4EBP1 (eukaryotic translation initiation factor 4E binding protein 1): score 0.30; CTD; 1 papers
- MTOR (mechanistic target of rapamycin kinase): score 0.30; CTD; 1 papers
- GSK3B (glycogen synthase kinase 3 beta): score 0.30; CTD; 1 papers
- PIK3CD (phosphatidylinositol-4,5-bisphosphate 3-kinase catalytic subunit delta): score 0.30; CTD; 1 papers
- WNT3 (Wnt family member 3): score 0.30; CTD; 1 papers
- ARHGAP29 (Rho GTPase activating protein 29): score 0.30; CTD; 1 papers
- WNT10A (Wnt family member 10A): score 0.30; CTD; 1 papers

Disease: Lymphoma, Lymphocytic, Intermediate
UMLS: C0751958
